# B-cell lymphoma

Organism: Homo sapiens
Source: DISEASES (Jensen lab), knowledge channel; confidence from 1 to 5

A non-Hodgkin lymphoma that has material basis in B cells.

Genes annotated directly (2):
- MYD88 (MYD88 innate immune signal transduction adaptor): confidence 5, MedlinePlus
- CXCR4 (C-X-C motif chemokine receptor 4): confidence 5, MedlinePlus

Further genes annotated to more specific terms (12):
- SAA2 (serum amyloid A2)
- AAMP (angio associated migratory cell protein)
- LIG4 (DNA ligase 4)
- IRF4 (interferon regulatory factor 4)
- SAA1 (serum amyloid A1)
- CCND1 (cyclin D1)
- FGFR3 (fibroblast growth factor receptor 3)
- MAF (MAF bZIP transcription factor)
- PWWP3A (PWWP domain containing 3A, DNA repair factor)
- BRAF (B-Raf proto-oncogene, serine/threonine kinase)
- FCRL4 (Fc receptor like 4)
- B2M (beta-2-microglobulin)

Identifier: DOID:707
Synonyms: B-cell lymphocytic neoplasm; B-cell lymphomas; B-Cell Non-Hodgkin Lymphoma, Somatic; B-cell non-Hodgkins lymphoma
Parent terms: is a non-Hodgkin lymphoma; is a leukocyte disease
Child terms with annotated genes: lymphoplasmacytic lymphoma (5); mature B-cell neoplasm (14)
